Organism: Drosophila melanogaster
Source: GTRD 18.06
Method: at least one ChIP-seq meta-cluster of the factor in the promoter, -1000 to +100 bp from the transcription start site

Bound genes (1809):
CG9743, RpS2, CG18528, Dhit, sns, Syx13, lncRNA:CR45196, CG2765, ena, Sec63, KP78a, Dph4, BicD, CG10947, CG8176, mub, lncRNA:CR44679, pdgy, Oscillin, Cyt-b5, Cyp1, Mfe2, CG3902, smid, tRNA:Val-AAC-2-1,
FBgn0035707, pre-mod(mdg4)-W, Tgi, Pvr, mRpL13, IP3K1, Rtel1, CR43142, Adss, CG6040, FBgn0037636, robo1, koi, SNF4Agamma, rictor, vari, tRNA:Gly-GCC-1-2, FBgn0265191, comm2, lncRNA:CR45997, Top2, mlt, tRNA:Leu-AAG-1-1, GLaz, CG14860,
AP-2alpha, DAAM, CG8034, dpn, dnc, Trpm, CG8908, lncRNA:CR44714, CG33111, CG11099, Coq2, CG11791, NANS, tRNA:Lys-CTT-1-1, CG9008, Gli, Pli, Pgant9, Stam, CG14053, lncRNA:CR45805, ey, Traf4, tRNA:Asn-GTT-1-10, CG42561,
CG42841, CG12851, mir-303, yrt, CG34253, CG3036, tRNA:His-GTG-1-4, Rap1, Ntan1, velo, Pi3K21B, IFT52, FBgn0038035, CG13689, lin, snoRNA:Me28S-U2134a, Oli, CG12768, SppL, HmgZ, Nost, r-l, CG8839, mir-4968, Tim17b1,
CG30273, tRNA:Val-AAC-2-3, Hml, ocm, dpr18, Lk6, Wdr62, CR45716, Hacd2, PolI, CG6785, Taf1, Hers, sdk, Hsp67Ba, CG4286, Papst2, abd-A, cpx, ETHR, CG3097, CG13692, mthl10, CG2082, BuGZ,
ec, CG42238, CG3726, CG8468, cnn, DnaJ-1, tRNA:Asp-GTC-2-1, tRNA:Glu-CTC-3-7, pnt, Nepl8, TRAM, lncRNA:CR44985, asRNA:CR46082, CG14982, CG33695, Argk2, cindr, CG3040, Zmynd8, SREBP, CG12986, Dic1, Acat2, Pka-C1, GstZ1,
CG42788, noc, Dsp1, mtgo, Treh, snoRNA:Me28S-U2134b, fz2, CG7737, FBgn0035416, lncRNA:CR46198, Pino, Sxl, GXIVsPLA2, lncRNA:CR43911, snoRNA:Psi18S-1347a, CG42806, modSP, tud, lncRNA:CR44470, CG6329, snRNA:LU, ND-B17, yki, NHP2, vig,
Unc-115a, Sfxn2, E(spl)m3-HLH, egh, sli, Diap1, Eh, kmr, Pp1-87B, lncRNA:CR46258, CG10232, Nin, Sap-r, chrb, Set2, pk, ced-6, Caf1-180, tRNA:Gln-CTG-2-2, tRNA:Lys-TTT-1-1, trol, FBgn0001974, Lerp, LysP, lncRNA:CR33963,
Pdp1, CG3764, B4, CG9945, CG16903, Rim2, dbr, CtBP, Rack1, p47, CG11714, CG43658, CG42495, CG2924, Mtpalpha, SecS, RpS18, SsRbeta, CG6583, mam, tRNA:Arg-TCT-1-1, nod, Rubicon, tRNA:Trp-CCA-2-5, tRNA:Leu-CAA-1-1,
FBgn0266526, RNaseMRP:RNA, dmrt93B, sp3, Atpalpha, Clamp, CG34345, CG8306, CLIP-190, CG16743, lncRNA:CR44444, pre-mod(mdg4)-X, tRNA:Val-TAC-1-1, ph-p, CG15747, fy, snoRNA:Psi28S-1232, tRNA:Asn-GTT-1-3, CG18135, lola, CG32486, CG8036, tRNA:Val-CAC-1-1, tRNA:Met-CAT-1-2, Akap200,
Vha16-1, vas, CG17681, Cyfip, asRNA:CR45924, Dpm3, pzg, Gint3, mad2, CG13501, gprs, CG11145, lncRNA:marge, Got1, mrt, QIL1, Ptth, endos, CG31279, Npc2a, pre-mod(mdg4)-U, CG6191, CG7182, lncRNA:CR44589, CG13326,
CG8569, CG6470, wrm1, lncRNA:CR45637, nuf, Pym, CG17486, Orct2, c11.1, tRNA:iMet-CAT-1-2, CG7985, PhKgamma, Polr1D, Ide, AstA-R1, tRNA:Cys-GCA-3-1, CG3638, tRNA:Thr-AGT-1-5, Secp43, CG3626, mir-4977, jumu, CG6428, tRNA:Ile-TAT-1-1, CG7509,
RtGEF, CG15514, smo, Swip-1, lncRNA:CR44809, lncRNA:CR44209, Ufl1, Su(dx), mthl1, CG13912, CG2017, tRNA:Thr-AGT-1-7, CG6912, alph, RtcB, snoRNA:Psi18S-176, CG15517, CG5767, CG42340, tRNA:Leu-TAG-1-2, glec, Pkn, asRNA:CR43481, mir-982, CG17564,
CG6770, Adf1, pst, Ald1, Hexo2, FER, unk, CG8818, snRNP-U1-C, CG12984, Naa80, zpg, CG31036, MCU, Tpst, tRNA:Met-CAT-2-1, Pglym78, mfr, CG6282, CG2991, Drp1, Tsp39D, crok, asRNA:CR45806, tRNA:Ile-AAT-1-8,
wake, lncRNA:CR44895, cos, cib, Mst36Fa, CG31337, CG7460, eIF2Bepsilon, tRNA:Ser-AGA-2-1, CG32320, l(3)neo38, tRNA:Glu-TTC-1-5, Piezo, Pka-C3, lncRNA:CR44526, mir-4955, tRNA:Tyr-GTA-1-7, CG2921, Sox100B, MTF-1, HDAC1, Hrs, snoRNA:Me18S-C1096, Sfxn1-3, Tektin-C,
tRNA:Gly-GCC-1-7, CG11362, tRNA:Pro-TGG-1-2, tRNA:Asn-GTT-1-2, CG8230, CG34210, tRNA:Met-CAT-1-4, CG15120, CG18343, Atat, Aps, lncRNA:CR45639, FBgn0015393, tRNA:Arg-ACG-1-5, mRpL1, mib1, Ubc2, CG42671, CG9920, SkpB, cic, lncRNA:CR46206, CG10738, AP-1sigma, CG6928,
Top1, gammaTub37C, lncRNA:CR43130, pan, Gnptab, nxf4, CG1486, slv, CG4496, ast, br, ScsbetaA, robo2, hppy, kon, Galphaq, CG9171, CR33283, RpL19, tRNA:Phe-GAA-1-7, Irk3, Dyb, tow, gukh, pr,
sgg, snoRNA:Dek-a, Samuel, C15, Alh, NLaz, CG42837, LysB, CG5180, lectin-22C, CG6106, CG32276, cnc, bcd, bel, Mondo, Tpr2, CG13248, rno, IntS6, CG7974, Oatp30B, lncRNA:CR45937, mrj, tRNA:Pro-AGG-1-4,
EDTP, ASPP, RpS19b, plum, Mmp1, CG43066, lncRNA:CR44966, phyl, Mccc1, CG31637, rempA, Eip78C, emb, CG7692, Inx3, lncRNA:CR42657, tRNA:Arg-CCT-1-3, CG32700, CG9380, RhoGEF3, RpS9, CG3776, CG9801, tRNA:Ala-TGC-1-1, l(3)psg2,
tRNA:His-GTG-1-3, htk, Gdh, CR44003, CG11030, loco, Elp6, lmgB, tRNA:Leu-AAG-1-4, RhoGAP93B, snoRNA:CG31191-a, Sgs3, DPCoAC, Jheh1, CG8281, scaf, tRNA:Tyr-GTA-1-4, vn, TrxT, GAPcenA, Amph, Cap-G, Exn, CG46304, wrd,
dhd, cana, Tgt, Reph, unc-119, CG10602, shg, Cks85A, Fatp3, tRNA:Glu-CTC-3-1, Dp1, Act5C, Uba1, CG1677, tRNA:Leu-CAG-1-1, CG12065, Indy, adp, puf, p38b, CG2519, fal, CG42268, CG7744, tRNA:Ser-AGA-2-3,
CG45263, Tim17b, cuff, wkd, lncRNA:CR45215, HDAC6, snoRNA:Psi28S-3327a, Dys, tRNA:Thr-CGT-1-3, CG4949, gudu, nan, Mgat2, dally, Mdh2, RpS17, dgt1, JhI-21, CG5805, tsh, CG31776, Rcd5, Eip63E, Fatp1, sncRNA:157,
CG11825, jdp, CG1764, Actbeta, Aldh, CG11983, CG15544, PDZ-GEF, nAChRalpha7, Src64B, Ugt36E1, apt, lncRNA:CR30055, Tango14, vsg, Baldspot, CG4293, numb, Cdc6, CG16825, TAF1B, Tsp42Ef, sut1, Timp, CDase,
lncRNA:CR44805, MtnA, CG30122, Dmtn, CAP, Ufd1, rn, RpS8, CadN, P5cr-2, CG15528, Myo31DF, pain, Btk, CG14321, krimp, CG7049, NaPi-III, Ehbp1, alphaTub84B, Rca1, THG, RhoL, tRNA:Thr-AGT-1-4, Pex1,
eIF4G2, simj, CG1943, CG31368, CG8679, tRNA:Ile-AAT-1-5, Zip99C, CG3748, CG31076, tRNA:iMet-CAT-1-4, Tapdelta, tna, Cln7, CG4198, CG33177, Ets96B, CSN6, tRNA:Gly-GCC-1-12, sea, jing, Hr39, Dph2, lncRNA:let7C, Spec2, Pal1,
slmb, MED6, FBgn0265180, ome, Trf4-1, N, tRNA:Cys-GCA-1-3, mIF2, shot, tRNA:Leu-CAA-2-2, siz, nej, CG5273, lncRNA:CR44999, Snx27, Vav, miple2, scrib, Fkbp59, frtz, Srrm234, CG5199, CG44044, cpa, lncRNA:CR44539,
CG1090, aus, lncRNA:CR44361, Unc-76, Ctr1B, wcy, tRNA:Ala-CGC-1-2, spg, Lnpk, Ziz, CG31928, tRNA:Lys-CTT-1-5, U2af38, skd, Gale, MnM, CG1354, tau, Socs16D, CG1998, tRNA:Thr-TGT-2-1, CG13300, CG9426, Hil, tRNA:Ala-CGC-1-3,
Rala, Mpcp2, Cip4, Golgin97, tRNA:Tyr-GTA-1-6, CG8478, Lipt1, CG8675, Rab23, FBgn0262511, CG1239, Dlg5, CG8500, l(2)k09022, mir-4985, tRNA:Gly-GCC-1-13, CG10348, SkpA, kuz, CG12395, CG9114, RpL23, nolo, lncRNA:CR34044, CG14710,
raskol, Gnf1, tRNA:Gly-GCC-1-11, sncRNA:CR43701, CG1607, Gbeta76C, CG1927, snoRNA:Or-CD8, CG13126, Ssadh, p23, CG14312, CG42353, Rgl, CG7523, AttD, tRNA:Asn-GTT-1-7, Nelf-A, tRNA:Ile-AAT-1-3, Gp150, CG42524, CG13380, PRAS40, SH3PX1, mask,
Lap1, GLS, htl, Hs6st, Acsl, tRNA:Val-AAC-2-2, CG15404, CG10864, Echs1, CG5412, beat-IIIc, Kif3C, Hnf4, form3, CG1142, lncRNA:CR44588, mEFTu1, Syp, CG7655, tRNA:Leu-CAG-1-4, CG31689, CG34299, tRNA:Val-CAC-2-5, tRNA:Asp-GTC-1-4, Sqor,
Tlk, ro, CG33474, Npc2b, Fkbp39, tRNA:Leu-CAA-2-1, Shc, Dhx15, mir-2493, CG6707, mir-4981, Atg18a, Obp99b, lncRNA:CR43907, lncRNA:CR44480, CG3104, IntS12, CG12075, CG8861, yuri, RabGGTa, tRNA:Leu-TAG-1-1, tRNA:Ser-AGA-3-1, CG14903, CG11334,
tral, lncRNA:CR45267, Rab26, Pdk1, RpL32, for, mirr, tRNA:Gln-CTG-2-3, tRNA:His-GTG-1-2, tRNA:Tyr-GTA-1-5, flfl, spz, asRNA:CR45612, omd, tRNA:Leu-CAA-2-3, Np, lncRNA:CR44032, Oatp74D, Prx5, TfIIA-L, snRNA:U4:39B, Bacc, tRNA:iMet-CAT-1-1, mRpL47, PGRP-LA,
tRNA:Lys-CTT-1-11, Pax, CG30076, Appl, pes, Sesn, kug, Arc1, Dpit47, CG33791, toc, Pi3K68D, RpL34b, CG3703, Jasper, Tb, lncRNA:CR43892, tRNA:Thr-AGT-1-2, CG9344, CG3918, lmgA, Dolk, Cul5, Ogdh, Pgk,
Sgt, AnxB11, lncRNA:CR44206, pre-mod(mdg4)-AD, tRNA:Gly-GCC-1-1, UQCR-Q, Npc1a, tRNA:Ile-AAT-1-9, Fam92, lncRNA:CR44522, tRNA:Trp-CCA-2-3, SelR, tRNA:Glu-CTC-3-5, tRNA:Pro-AGG-1-2, ZnT41F, tRNA:Ser-TGA-2-1, SCaMC, tRNA:Val-CAC-2-3, gro, NijB, CG44085, pdm3, Jupiter, Ugt316A1, CycE,
Smyd4-3, CG10283, FBgn0086082, lncRNA:CR45187, tRNA:Ile-AAT-1-1, CG5886, JMJD7, Drat, mtSSB, mahj, ras, MFS14, CG30389, betaCOP, Eglp4, pum, Nedd4, lncRNA:CR45340, csw, Adar, Pph13, Sec61beta, RhoU, Dp, CG10527,
tRNA:Val-AAC-1-1, tRNA:Pro-AGG-1-1, CG7920, AkhR, CG9399, lncRNA:CR46257, Dyrk2, lncRNA:CR45364, FBgn0265434, CG3500, tRNA:Ala-AGC-2-8, mamo, GstD11, CG33626, fand, Desat1, Tsp42Ee, Pde11, Tspo, tRNA:Ser-TGA-1-1, Invadolysin, DIP-epsilon, CG6051, jagn, His2Av,
CG30269, ftz-f1, InR, PAN2, ND-AGGG, Mnr, yellow-g2, chn, srp, fwd, upd2, Ip6k, tRNA:Cys-GCA-1-4, Rab14, msps, CG17746, Abd-B, tun, 14-3-3epsilon, Got2, Axn, CG3246, asRNA:CR45891, ush, moody,
dpp, lncRNA:CR43945, RpS4, plx, mor, Sirup, tRNA:Ala-CGC-1-1, lncRNA:CR44773, CG8173, CG14135, Shrm, kni, Mob2, MrgBP, Sar1, capu, trn, brat, CG7029, chas, tara, fz, esc, FeCH, lncRNA:CR44986,
CG1092, CG13096, CG15082, tRNA:Glu-CTC-3-2, PAN3, Drice, Pgant4, stx, lncRNA:CR44274, Rpt6R, CG15160, mir-34, CG30377, Kat60, Dd, dup, asRNA:CR44793, mud, Usp47, Eaf, AGBE, ATPsynF, Abp1, wrm2, CG15861,
Bx, Ras85D, lncRNA:CR44662, CG11882, Fsn, CG8635, tRNA:Leu-CAG-1-5, CG7168, Pgi, CG10581, obe, osy, Eaf6, sima, CG4927, nemy, Sox14, chico, tRNA:Leu-CAG-1-2, CG13949, lncRNA:CR44831, Pits, Rlb1, GCS2alpha, CG5758,
Pvf1, CG12290, GEFmeso, cpo, Hmgs, Gyc76C, Edg84A, CG9626, CG7582, Sirt1, Trc8, CG10631, tRNA:Ser-GCT-1-1, CG3984, awd, Mcm7, CG17834, Tet, hry, Act42A, nrv1, CG2875, Pop4, lncRNA:CR44994, inaE,
px, dco, CG4970, RpS29, KP78b, RpS10a, tRNA:Thr-TGT-2-2, Vps33B, snoRNA:CG32479-b, inv, CG5292, CG3505, Ggamma1, lncRNA:CR45234, lncRNA:CR44284, Vha55, asRNA:CR44866, mys, M7BP, CG6497, EcR, Fhos, lncRNA:CR43644, Cpr, ImpL2,
Gga, lncRNA:CR44699, kdn, CG14324, Vha68-2, lncRNA:CR46090, CG13907, E2f1, smal, RpL3, Dhc36C, dachs, CG3009, dati, Serinc, Cyp6a16, tRNA:Pro-CGG-3-1, GlcT, tRNA:Asn-GTT-1-8, Pez, ERR, goe, LSm7, Dscam1, Eip93F,
asRNA:CR45481, tRNA:His-GTG-2-1Psi, tRNA:Lys-CTT-1-3, CG6424, CG13917, Acsx2, CG14414, CG10098, CG5913, CG34417, CG12104, CG42680, tRNA:iMet-CAT-1-5, snoRNA:Psi18S-1275, FBgn0086080, CG11050, Fas2, tRNA:Ile-AAT-1-6, chif, Stip1, CG3698, CG13077, Mapmodulin, mdy, FBgn0003888,
tRNA:Glu-CTC-2-3, Brca2, lncRNA:CR45424, CG10512, CG31098, FBgn0259700, lobo, Snap24, eRF3, Klp98A, CG7987, RpS21, Rsbp15, lncRNA:CR44717, Shmt, Naxe, sd, CG13339, TP53INP, crp, spi, tRNA:Ala-TGC-2-1, zormin, tRNA:Ser-GCT-2-4, mRpL34,
Atg8a, mRpS6, grp, CG8414, Nhe3, lncRNA:CR44733, Bicra, Pop2, bin3, bark, CG4174, lncRNA:CR45582, Gdap2, Egfr, nrv2, lama, lncRNA:CR44379, larp, Tip60, RagC-D, lncRNA:CR43857, Hydr2, par-1, l(2)gl, CG14810,
Tsp86D, CG7120, tRNA:Trp-CCA-2-4, CG10332, Prx2, Uch-L5, CheB93b, CG5087, lncRNA:CR45643, tRNA:Glu-CTC-3-3, CG14757, sgll, lectin-28C, dome, salr, PheRS-m, CG43163, dl, Fife, kra, CG12974, daw, mts, CG9030, Eip75B,
mnb, bam, Axs, Tak1, CG6154, CG13560, CG10863, Itpr, HmgD, RpS28a, CG6788, CG43844, Gpat4, dpr2, asRNA:CR44996, VhaAC45, Mbs, Ten-a, CG11608, Rho1, CrebB, Abl, Sgt1, CG14545, inc,
lncRNA:CR45939, tyf, raw, RpS15, CG7824, CG5674, Jarid2, RpL7, CR46152, CG2059, psq, Syn2, knrl, Lac, Men-b, ATP8A, Hmt4-20, HtrA2, Prosap, CG6983, CG32812, prage, lncRNA:CR46499, CG13252, CG42813,
Spn77Bb, lncRNA:CR34335, Uhg8, hang, CG3226, Polr2I, Tpi, MAN1, CG5989, tRNA:Ile-AAT-1-7, fs(1)N, CG33463, tRNA:Ser-CGA-1-2, egl, asRNA:CR46005, en, FBgn0033465, CG15279, CG34347, Zip71B, CG9328, Ripalpha, CG6650, Sema1b, santa-maria,
tRNA:Trp-CCA-2-6, fl(2)d, PIG-Wa, tRNA:Gly-TCC-1-3, tRNA:Ser-GCT-2-5, kek4, kay, TfIIEalpha, tRNA:Gly-GCC-2-1, caps, FucTA, a6, CG11333, CG9737, Cda5, Inos, CG34005, pll, tRNA:Leu-AAG-1-3, CG32409, betaTub56D, CG9921, RpL17, Asator, CG7943,
RhoBTB, CG15093, CG46311, Vm32E, GstE12, crol, tRNA:Tyr-GTA-1-8, Apoltp, gpp, CG10508, tinc, hpo, tRNA:Arg-TCG-2-4, CG9932, CG12112, CG31522, Spn28Db, Nepl16, CG33272, CG3770, tRNA:Gly-TCC-1-4, CG5191, tRNA:Asp-GTC-1-8, ATPsynC, CG8366,
Taf4, ct, CG1648, RFeSP, CG46314, CG12054, CG13531, sti, tRNA:Ile-AAT-1-4, CG13575, RhoGAP100F, CG6333, fs(2)ltoPP43, D19B, H15, CG9331, La, MED25, l(2)k10201, CG45086, Gycalpha99B, eff, CG7785, snoRNA:Psi28S-3342, CG9147,
CG30289, CG3358, Cul1, lncRNA:CR45168, Pc, Glyp, CG34054, LRP1, lncRNA:CR45638, CG42711, tRNA:Glu-CTC-3-4, tzn, CG7156, didum, bun, TfIIS, tRNA:Arg-ACG-1-4, CG10011, ab, pre-mod(mdg4)-Y, Eip74EF, Rh5, twit, Pomp, CG13707,
Sema2a, CG34133, lncRNA:CR45277, grnd, CG30283, ND-B8, CG14968, vri, Lnk, sdt, Sema1a, CG5646, CG11426, crc, Myc, CG5126, eIF3k, lncRNA:CR44146, CG42637, tRNA:Thr-AGT-1-6, snoRNA:185, CG2790, imd, CG18508, lncRNA:CR44726,
CG5793, jp, Tollo, cmet, Gycbeta100B, lncRNA:CR45339, alt, CG31848, mtd, COX7AL2, rho, snRNA:U2:34ABb, ttv, jim, CG12617, tRNA:Pro-CGG-2-3, Fem-1, CG43796, tRNA:Lys-CTT-1-12, CD98hc, tRNA:Pro-TGG-1-5, chic, eyg, MED19, CG33080,
CG7430, GluProRS, lncRNA:CR46006, IM18, FBgn0026370, tRNA:Val-CAC-2-6, CG8132, MFS10, side-II, CG1544, Ccdc114, asRNA:CR45142, Galphai, CG9988, Snx3, lncRNA:CR44172, Mps1, tRNA:Lys-CTT-1-4, smg, Pldn, Raf, RpL41, Mct1, lncRNA:CR44842, ball,
LanB2, lncRNA:CR46204, snRNP-U1-70K, lncRNA:CR44727, CG33465, smash, CG34021, tRNA:Ala-AGC-2-1, CG12078, Dif, CG13045, CG4612, CG10600, Oat, FBgn0050497, CG14893, CG11044, scaf6, Ssdp, S, tRNA:His-GTG-1-1, tRNA:Glu-CTC-3-6, RpL7-like, tRNA:Thr-AGT-2-1, tRNA:Ser-CGA-1-4,
SNRPG, Spt-I, tRNA:Ser-CGA-1-1, CG6693, CG9485, lncRNA:CR44410, Gug, Awh, anchor, Sur-8, mRpL11, cno, Kdm3, RpL22, FBgn0022772, cbt, galectin, Spase22-23, CG17544, tRNA:Asp-GTC-1-5, RpL30, milt, dmGlut, Hel25E, Delta,
asRNA:CR43629, CG42810, CG4238, sick, Snp, tRNA:Leu-CAG-1-3, sba, mEFTs, CG5823, snoRNA:Psi28S-2622, dpa, lncRNA:CR45609, CG33169, fs(1)h, CG9875, lncRNA:Hsromega, CG2246, DUBAI, Mrp4, Bub1, Pu, ncd, RhoGAP18B, tRNA:Arg-CCT-1-2, uzip,
NaCP60E, Ptx1, alpha-Man-IIb, plu, lncRNA:CR45640, tRNA:Met-CAT-1-1, Alg1, snoRNA:Me28S-A2113, CG11593, Atox1, TMEM216, Polr2F, CG3847, lncRNA:CR44655, snoRNA:Me28S-G3253, RpL23A, Tctp, CG10026, Aatf, Not1, ca, slgA, lncRNA:CR44715, tRNA:Gly-GCC-1-3, ctrip,
tRNA:Ala-AGC-2-11, snRNA:U6:96Aa, CG5149, COX5B, CG7872, Pde8, stc, Prosalpha6, CG8490, PpN58A, ash2, pre-mod(mdg4)-V, LpR2, Ocrl, cerv, CG6465, Lrr47, CG34033, eag, tRNA:Asn-GTT-1-1, ken, CG42747, CG31041, CG18170, HPS1,
DnaJ-H, tRNA:Trp-CCA-2-2, CG6094, CG14323, eya, per, solo, CG14762, Tailor, CG6621, Nuak, Dph5, tRNA:Ala-AGC-2-2, wgn, CG10510, CG8249, lncRNA:CR46095, CG17078, Chi, Panx, CG32017, CG8180, lncRNA:CR45684, E(spl)mbeta-HLH, Mef2,
CG17855, TfIIA-S, CG13982, Men, Acsx1R, cora, Nasp, Frl, CG6023, Eb1, Non1, CG41128, AcCoAS, Girdin, CG4860, Pif1, asRNA:CR43426, CG8064, Toll-7, AMPdeam, ics, loaf, CG14339, Reck, CG5043,
Tsp66E, mmy, CG15097, fax, CG6791, RpS15Aa, CG15717, CG14795, Poc1, CG33170, Ubqn, pkaap, lncRNA:CR45269, BTBD9, FBgn0004364, vkg, AIMP1, Rtnl1, tRNA:Val-TAC-1-2, Alk, Eglp1, Mat1, tej, tRNA:Gln-CTG-2-5, Apc,
aop, Mtp, pbl, Pak, CG30089, FBgn0082953, pyx, mir-4949, FBgn0039177, CG2901, Mms19, Rm62, Gs1, CG2993, Smyd4-4, snRNA:U1:95Ca, snoRNA:U3:54Ab, Nup205, drongo, CG15025, PolrMT, comm, tRNA:Val-AAC-2-4, Paip2, Larp4B,
RpL13A, CG3548, wg, CG33632, Art1, SC35, Con, snRNA:U12, CG3662, tRNA:Ile-TAT-1-2, tko, acs, CG3349, tRNA:Thr-TGT-2-3, Ih, EMC5, CG6073, Tsp42Ed, CG6345, CkIIalpha-i3, CG12159, NimC4, Socs36E, tRNA:Arg-ACG-1-3, mgl,
Su(var)2-HP2, CheA56a, tRNA:Asp-GTC-1-11, CG3337, sgl, CG1360, l(3)mbn, tRNA:Leu-CAG-1-8, CG32182, kek1, HisRS, cv-2, ArgRS-m, CG10433, RpS11, SP1173, Marf1, jvl, whd, Svil, CG32071, ubl, CG15923, Lam, ttk,
Sc2, CG14322, tRNA:Asp-GTC-1-3, RpL26, IP3K2, Prip, asRNA:CR44367, Rab32, CG11964, CG7227, scf, CG5776, CG7215, Mvl, Mur11Da, lncRNA:CR43686, CG31021, CG43293, Meltrin, Agps, tRNA:Leu-CAG-1-6, CG31798, asRNA:CR44019, Fkbp14, CG42306,
wech, Acyp, Jra, CG34164, lace, blow, eIF4E1, snoRNA:hts-a, lncRNA:CR44503, Tssk, CG14186, svp, Tsp96F, Ubc6, CG9044, CG31141, PTP-ER, CG31810, CG13185, CG31223, Cdc7, Fur1, CG12520, lncRNA:CR45237, tRNA:Ala-AGC-2-4,
Rrp5, Vps60, tRNA:Leu-TAA-4-1, sktl, Tis11, shn, LRR, pre-mod(mdg4)-AE, Fas1, CG6195, CG7781, spirit, Myd88, CG6966, FBgn0261014, CG30103, CG45088, Rs1, CG45060, boi, Fuca, Srrm1, Ptp10D, CG6330, Tm1,
lncRNA:CR46075, CG5346, dikar, Ubi-p63E, caly, CG31626, Lrch, CG5466, asRNA:CR44375, pico, Prp19, Sin3A, CG9003, CG3556, CG43886, CG8765, Glut4EF, nudE, Cks30A, ptc, RapGAP1, Dis3, east, nmo, smp-30,
CG31751, Trissin, CG13484, eIF3d1, tRNA:Ser-AGA-2-4, CG5973, CG31915, T48, elB

Factor: pds5 (precocious dissociation of sisters 5)
